# MP_ABNORMAL_MITOCHONDRIAL_PHYSIOLOGY

Organism: Mus musculus
Source: MSigDB 2026.2.Mm, Mammalian Phenotype Ontology

any functional anomaly of the cellular organelles responsible for energy production

Members (242):
2500002B13Rik, 4930590J08Rik, AA467197, Abcb10, Abcb6, Abcg2, Acadl, Acsm3, Adck2, Adipoq, Afg3l2, Aifm1, Ak1, Aldh2, Alkbh7, Angel2, Ano5, Apaf1, Apoe, Atp7a, Atpaf1, Bcl2l13, Bcs1l, Bid, Birc5,
Bloc1s1, Bud23, C1qbp, C1ql2, Cacna1s, Camkmt, Cars2, Casp9, Cav1, Ccdc51, Cd47, Cdk5rap1, Cert1, Chchd10, Chchd4, Chdh, Cisd1, Cisd2, Cltrn, Cluh, Cmpk2, Coa3, Coa8, Coq6, Coq7,
Coq9, Cox14, Cox17, Cox7a2l, Csl, Cyct, Dguok, Dnajc15, Dnm1l, Echs1, Ecsit, Egln2, Erp44, Esrrg, Etfbkmt, Fbxl4, Fmc1, Fxn, Gamt, Gfer, Gfm1, Gpt2, Gpx1, Gpx4, Gt(ROSA)26Sor,
Hacd2, Hat1, Hgsnat, Hint2, Hoxa11os, Hprt1, Hspb2, Hspd1, Htra2, Ide, Ido1, Immp2l, Immt, Kcna1, Lacc1, Lactb, Lancl1, Lbr, Lclat1, Lep, Lepr, Letm1, Lmna, Lrrk2, Mcu,
Mecr, Med30, Mff, Mfn1, Mfn2, Mgme1, Micu1, Micu2, Mir378a, Mmut, Morn2, Mpc2, Mrpl22, Mrpl3, Mrpl44, Mrps12, Mrps18c, Mrps22, Mrps34, Mrps5, Mrs2, Mss51, mt-Co1, mt-Nd6, mt-Tk,
mt-Tl1, Mterf2, Mtfmt, Mtfr1, Mtg1, Mtln, Mtm1, Mto1, Ndufa13, Ndufaf2, Ndufs4, Ndufs6, Noa1, Nos1, Npc1, Npl, Ntmt1, Opa1, Opa3, Orai1, Otc, Otud3, Pabpn1, Park7, Parl,
Pdss2, Pdx1, Pex1, Pex13, Pgam5, Pink1, Pitrm1, Pla2g6, Plin3, Pnp, Pnpla8, Pnpt1, Polg, Polg2, Pon3, Ppargc1a, Ppargc1b, Ppif, Pptc7, Prdx3, Prdx5, Prkn, Prss55, Ptcd1, Ptcd2,
Pus1, Qprt, Rab7, Rangrf, Rhot1, Rnaseh1, Rpl13a, Ryr1, Sacs, Sco2, Sdhd, Serac1, Shmt2, Slc16a13, Slc25a19, Slc25a23, Slc25a28, Slc25a47, Slc25a48, Slc41a1, Smdt1, Snca, Snph, Sod1, Sod2,
Sqstm1, Stim1, Stmp1, Sucla2, Suclg2, Surf1, Taco1, Taf7l, Tex44, Tfam, Tfb1m, Tgm2, Thbs1, Them5, Thra, Tk2, Tm9sf5, Tmem135, Tmem225, Tmem70, Tmprss12, Tmub1, Top1mt, Tppp2, Trap1,
Trp53inp1, Trp63, Tspo, Tusc2, Tyk2, Ube3b, Uchl1, Ucp1, Ucp2, Ucp3, Uqcc6, Uqcrfs1, Vcp, Vdac3, Vps35, Wdr45, Zfp106

Exact source: MP:0006036
